Organism: Homo sapiens
Source: Harmonizome
SNP-phenotype associations curated by ClinVar users from various sources

Polycystic kidney disease, adult type: PKD1
5-Oxoprolinase deficiency: OPLAH
Sulfite oxidase deficiency, isolated: SUOX
Mental retardation, autosomal dominant 4: KIRREL3
Cone dystrophy 3: GUCA1A
Amyotrophic lateral sclerosis type 4: SETX
  A type of ALS with juvenile onset caused_by mutation located_in senataxin gene (SETX) located_in chromosome 9. (Human Disease Ontology, DOID_0060196)
Autosomal recessive congenital ichthyosis 4A: ABCA12
Sideroblastic anemia with b-cell immunodeficiency, periodic fevers, and developmental delay: TRNT1
Cerebral cavernous malformations 1: KRIT1
Deafness, autosomal dominant 11: MYO7A
Short stature, auditory canal atresia, mandibular hypoplasia, skeletal abnormalities: GSC
Congenital lactase deficiency: LCT
  Congenital lactase deficiency is a rare severe gastrointestinal disorder in newborns primarily reported in Finland and characterized clinically by watery diarrhea on feeding with breast-milk or lactose-containing formula. (Orphanet Rare Disease Ontology, Orphanet_53690)
Adams-Oliver syndrome 2: DOCK6
Migraine, familial basilar: ATP1A2
Familial hypertrophic cardiomyopathy 4: MYBPC3
LEOPARD syndrome: RAF1
  OMIM mapping confirmed by DO. [SN]. (Human Disease Ontology, DOID_14291)
Mental retardation, X-linked, syndromic, raymond type: ZDHHC9
Aicardi-goutieres syndrome 6: ADAR
Caspase-8 deficiency: CASP8
Merosin deficient congenital muscular dystrophy: LAMA2
Cerebellar ataxia, mental retardation, and dysequilibrium syndrome 3: CA8
Deafness, X-linked 4: SMPX
Poretti-boltshauser syndrome: LAMA1
Thanatophoric dysplasia type 1: FGFR3
  Thanatophoric dysplasia type 1 (TD1) is a form of TD (see this term) characterized by short, bowed femurs, micromelia, narrow thorax, and brachydactyly. (Orphanet Rare Disease Ontology, Orphanet_1860)
Orofacial cleft 8: TP63
Distal hereditary motor neuronopathy type 5B: REEP1
Autosomal recessive cutis laxa type 3B: PYCR1
Deafness, autosomal recessive: GJB3
Early infantile epileptic encephalopathy 7: KCNQ2
Smith-Lemli-Opitz syndrome: DHCR7
  OMIM mapping confirmed by DO. [LS]. (Human Disease Ontology, DOID_14692)

Collection: ClinVar Gene-Phenotype Associations
